ataxia
Homo sapiens, Enrichr library OMIM Disease

Set type: genes associated with a disease
Resource: http://www.omim.org/downloads

Genes (56):
ABCB7, ABHD12, AFG3L2, APTX, ATCAY, ATM, ATP2B3, ATXN1, ATXN10, ATXN2, ATXN7, ATXN8OS, CACNA1A, CACNB4, CLA3, COQ8A, CP, EA3, EA7, FGF14, FLVCR1, FMR1, FRDA2, FXN, ITPR1,
KCNA1, KCNC3, KCND3, KIF1C, MRE11, PDYN, PLEKHG4, PMPCA, PNPT1, POLG, PPP2R2B, PRKCG, RNF170, SACS, SCA18, SCA20, SCAR3, SCAX5, SETX, SLC1A3, SPTBN2, SYNE1, TBP, TDP1, TPP1,
TTBK2, TTPA, TWNK, VAMP1, VPS13D, ZNF592
